# ZNF501 (zinc finger protein 501)

Organism: Homo sapiens
Source: ChEA3 tissue library, circulatory
Content: genes co-expressed with the factor in samples of this tissue

Co-expressed genes (300):
MYLK4, ASB7, DNAJC3, KLRA1P, TMED2, ADAM17, ZNF614, BBS10, ZFP2, ZNF543, SLC10A1, ZKSCAN2, ZNF623, RP11-292B8.2, RAG1, RP11-872D17.8, RPL7P20, EIF2S3, BMS1P11, AC002310.17, FSCN1P1, PP2D1, ACTBP9, CTD-2515H24.1, RASSF9,
CDC42P4, OSTCP1, RP11-15H20.8, CDC42P3, RPL21P121, RP11-8J23.1, RP11-255B23.1, RPSAP26, BMS1P13, ZNF790, RAB6A, CRB2, RP11-40G16.1, RAB6D, AC004692.5, GPX1P2, CBX1P1, FAN1, SLC25A51P3, AQP6, CTD-2325K12.1, SETP16, RP11-244N20.7, RP11-613F7.1, ARL6IP1P1,
NPM1P11, SCGB2A2, SUMO1P2, USP12PX, RPL31P58, BMS1P9, ZNF597, PAK5, ZNF518B, ZNF726, AL590762.6, BUB1B-PAK6, AC009065.1, KHDRBS2, RP11-428P16.3, SETP4, ZNF418, ZMYM4, ZNF229, AC136616.1, CTD-2060C23.1, GCNT7, ZNF322, SETP9, GPR61,
RP11-290L1.4, NUTF2P2, RAP2B, NBEAP1, CYP2U1, AC018463.4, ACTBP11, CTC-512J14.7, CYP4F62P, VAX1, TRIM34, KLHDC10, FOXI2, CSNK1G3, RP11-849F2.10, KCNIP4, CLEC4C, ZNF280C, SPAST, SEL1L, PAICSP1, RP11-244J10.1, MTND6P3, ASXL3, RBMY2FP,
TAFA2, TMED10, BBS12, ACTBP8, SEC14L3, ACVR2A, ZNF962P, PPP1R27, ACTBP7, RP11-730G20.2, SUDS3, GLRA1, UFL1, ZBTB6, PEX11A, ZNF112, AC069282.6, KNG1, ANKRD46, RP11-324H7.1, SLC39A9, AL356289.1, RNF2, VPS41, RP11-12M9.4,
ZFP90, RAB39A, FAM110B, TMEM260, ACTG1P21, NKPD1, CTD-2290C23.2, STRN3, CTNNB1, TBCEL, DPPA2, CPHL1P, APOF, TM4SF20, CTD-2583A14.10, STAM2, RPL21P127, RLIMP2, TUNAR, METTL9, THAP10, AGBL2, ZNF285, MKRN2, RNF146,
CTD-3105H18.14, TMEM150B, ZBED8L, CEP120, GPRASP3, TMX2P1, ZNF468, NCK1, ATF2, EIF4B, RP11-43P5.1, TCEAL7, HNRNPKP3, CDC27P1, KLHL20, C19orf67, TERB2, RP5-961K14.2, ZNF354C, C20orf144, ZNF879, KBTBD7, PEX13, ELP3, AKAP10,
AC016582.2, MOCS3, RUNDC3B, EXOC1, AC069542.1, CMTR2, FHIP2A, LRP6, RP11-428G5.7, WDR11, RP11-350G24.2, ZBTB14, FERP1, LRTM3, SLC10A7, DIPK2A, FAM9B, AC083899.1, MAX, RPS11P6, ZMYND11, USP29, ACTBP2, ZFX, DNAJC16,
CLCN3, EIF2A, MDM2, SLX4IP, SAMD13, MEX3C, ZFP3, TCAM1P, MTND4P30, ERICH3, SMARCAD1, ZFR, MEI4, DUS4L, ATP7A, SOCS6, KLHL9, ARL5C, CSNK1A1, ZNF90P3, ZBED8, BOLA2P2, WDR5B, CDK7P1, RHOXF2,
GTF2E1, AGBL3, STAG1, APPBP2, SPIN1, TSPYL5, CCNI2, MTCO1P53, IQCK, CCNG1, RP11-680E19.1, CEPT1, ZSCAN26, TMEM184C, WNK3, TTC5, HSPB9, KLF3, OR1AB1P, ZNF570, ZNF606, ESRRB, HSPA13, TRMT1L, CEP44,
RP11-889L3.1, DOCK1, RP11-365F18.3, SLAIN1, PPP1R3D, GSR, DHTKD1, TTC17, ANKRD13C, GDI2, LYSMD1, MAGEH1, IFT70A, TMTC4, ATP11C, MFAP3, RPS12P26, TMEM64, ZNF561, CCDC117, PPP3CA, RWDD2B, MED23, DNAJC14, CRNKL1,
TM9SF2, AC138517.6, PLSCR4, ZNF490, LANCL3, RP11-24B13.2, EAF1, SLC44A5, ADARB2, SMU1, ZNF502, MAN1A2, CHST9, SAMD12, ZSCAN12, ZNF658, SAR1A, NECTIN3, NCR1, OR7E162P, CALHM5, PABIR1, ZNF841, REST, SHC1P2
